# ZNF200 (zinc finger protein 200)

Organism: Homo sapiens
Source: ChEA3 tissue library, ovary
Content: genes co-expressed with the factor in samples of this tissue

Co-expressed genes (300):
HMGB3P1 IL17RA EEF1B2P3 RNF2 RP13-726E6.2 CH17-124M20.1 WFDC1 POLR1B FIP1L1 C20orf202 SPATS2 KYNUP2 ODCP ANKRD39 EDNRA ASNSP6 ACVRL1 NELFE CTSLP2 HSPB1 BCAS3 RP11-449H3.3 RP11-428F18.2 VPS53 CDK11A
YWHAZP2 AKR1C7P RP11-193H5.2 DROSHA STX18 SYP L34079.2 TFDP3 TMF1 AC097533.1 VPS41 AGGF1P5 OSTF1P1 RP11-46P12.1 RP11-632K21.7 ZFAND2B SAPCD2P2 RPL10P5 EIF4BP5 GRAPL C3AR1 SLC11A2 GDI2P2 SEMA3F AC079834.1
AC097463.1 NDUFB4P3 ATP1B2 ATG7 TMEM132C NLRX1 SLC39A7 TPM3P1 RAB35 CELF6 CSNK1A1L RP11-432M8.12 OR1D3P RP11-73B8.2 PSMD13 RPS20P5 RP11-195C7.2 SLC68A1 SNRNP35 FBXO43 HLA-DPA3 HNRNPA1P59 RP11-52B19.1 MEX3B CTD-2518G19.1
RPS3AP15 OR6K1P RP11-204K16.1 OLA1P1 SUMO2P4 OR8B8 AC015849.14 LIMK2 RP1-313L4.4 AC009302.2 BRD7P5 EXOC6 AC005740.3 FUNDC2P2 CHCHD3P1 RASA4CP RPS17P5 IGKV2D-24 EP400P1 LGALS12 LINC02694 CTC-512J14.5 RP11-57C19.6 RPL29P22 RP11-632C17__A.1
GAPDHP61 RP11-20O24.4 BDP1 RP5-859M6.1 NUDT6 AL021546.6 RP11-216N21.2 CTA-331F8.1 NDUFB4P12 COA8 RP11-321E2.6 SBNO2 AC010412.1 AC022405.1 RP11-421N8.1 RP11-115M14.1 MTATP6P2 RP11-297K7.1 BX004987.1 MTMR9LP AC012513.4 FAM86LP OR7M1P RPS4XP9 CLK2
OTX1 ACTN4 GARIN6 CH507-42P11.1 CDC42EP3P1 RP11-483K5.2 TEKT4 MTMR12 NPM1P31 ABO NACAP8 CTC-421K24.1 RP11-302B13.1 RP3-445O10.1 RPSAP61 PARP1P1 FMR1 RPL32P31 ANGPT2 TIMM8AP1 MCM3AP RPL29P7 KRT8P19 CASR RP11-33B1.1
PCDHA14 EIF2S3B RP11-350E12.5 ZBTB7A CCNJP2 THA1P TPI1P3 AP2A1 RPS24P13 RP11-65B23.3 ODR4 AC017081.2 MTHFD1P1 PIGV MTX1LP SYNM RP11-366M4.14 SLC9A6 STRIP1 REL TTC24 PNPLA8 TNFSF13B HNRNPA1P23 HMGB1P38
ACSF2 GVQW1 TERF2 RP11-299L17.1 PHETA2 RP11-7D5.2 RP11-291L22.9 WDR97 NDUFB4P2 POC1B-GALNT4 RP13-15M17.1 RPS26P6 ADGRE5 RP11-804M7.1 LGMNP1 RNF215 MAN2A2 RP4-799P18.5 NDUFB4 FTH1P7 AF238378.7 DNAJB8 USP37 CCDC157 OR2L8
TBC1D3H SH3D19 LMO7DN EEF1A1P9 PAAF1 OTUD7B DCLK3 ITPR3 FTH1P21 OMP RPS26P8 KIAA1755 PRKG1 GLRX3P2 RP11-113C12.4 CCNJL HAND1 AC005041.11 TATDN3 CICP13 RUNDC1 CNGA3 GOLGA2P5 RBM6 UNK
NPM1P12 NPM1P51 CALM2P2 RPS3AP25 LTBP2 PTGES3P2 TPMTP1 UTP14A FLI1 PIP5K1C ASS1P7 RSRC2 AC011515.2 HSP90B2P TRAV1-2 SGCG ANKRD42 PIGA PIGBOS1 FAXC AC005740.4 ATPAF1 DNAJA1P4 TOP1MT ATG9A
CTB-179I1.1 RP11-849H4.2 OR7E125P CD101 MARK2P4 PARP4P2 SLC25A18P1 MISO1 HPS1 IKZF4 ABRAXAS2 AC108479.2 SLC12A9 GBX1 NPM1P9 RP11-81A1.8 ASCL4 ADIPOR1P1 CTD-2022H16.3 FBXO39 SH3TC2 RPS20P21 RP11-1012A1.7 RBMX2P3 PAGE4
RP5-867C24.1 ACOT11 RP11-144L1.8 APOBEC3H GPR25 CYP2A7P1 KRT8P35 ODF2 RP4-569D19.5 RP11-536C10.1 DRC3 BEST1 GIMAP1 ERP29P1 ZNF850 ADORA3 NFAT5 MTM1 CH17-184J24.1 RNF111 MTCYBP13 DCTN2 UTP14C TRA2A IGHV7-56
